PMC5787446 F3
Homo sapiens, Enrichr library PFOCR Pathways 2023

Study: PMC5787446
Set type: genes read from a pathway figure of a published paper
Resource: https://pfocr.wikipathways.org/

Genes (18):
ABCC1, SLC29A1, ERCC2, MTHFR, CES2, CES1D, ABCG2, ABCB1A, ABCC2, ABCB1, XRCC1, SLC19A1, CES1, CES2H, ABCC11, ERCC1, ATP7B, MET
